Organism: Mus musculus
Source: miEAA, GO Annotations indirect mature

microRNAs (16):
mmu-miR-10a-5p mmu-miR-10b-5p mmu-miR-1195 mmu-miR-1199-5p mmu-miR-298-5p mmu-miR-3064-5p mmu-miR-3082-5p mmu-miR-3085-3p mmu-miR-3089-5p mmu-miR-338-3p mmu-miR-339-5p mmu-miR-363-5p mmu-miR-706 mmu-miR-709 mmu-miR-759 mmu-miR-876-5p

microRNA set: aconitate hydratase activity (GO:0003994)
